1st branchial arch mandibular component mesenchyme derived from neural crest
Mus musculus, Alliance of Genome Resources curated wild-type expression

Identifier: EMAPA:16387
Parent terms: is a 1st branchial arch mesenchyme derived from neural crest; part of 1st branchial arch mandibular component mesenchyme
Aspect: anatomical structure

Genes expressed here (23):
- Bmp4 (bone morphogenetic protein 4): (TS15, RNA in situ) PMID:8651889; (TS17, RNA in situ) PMID:8651889
- Cdh6 (cadherin 6): (TS14, RNA in situ) PMID:9126293; (TS15, RNA in situ) PMID:9126293
- Crabp1 (cellular retinoic acid binding protein I): (TS16, immunohistochemistry) PMID:7729586
- Daam1 (dishevelled associated activator of morphogenesis 1): (TS15, RNA in situ) PMID:15533824; (TS17, RNA in situ) PMID:15533824
- Dusp6 (dual specificity phosphatase 6): (TS18, RNA in situ) PMID:18058922
- Foxd1 (forkhead box D1): (TS17, RNA in situ) PMID:33006313
- Gsc (goosecoid homeobox): (TS17, RNA in situ) PMID:14973294
- Hoxa3 (homeobox A3): (TS14, RNA in situ) PMID:11784044
- Lhx6 (LIM homeobox protein 6): (TS17, RNA in situ) PMID:9570771
- Lhx8 (LIM homeobox protein 8): (TS17, RNA in situ) PMID:9570771
- Maf (MAF bZIP transcription factor): (TS17, RNA in situ) PMID:33006313
- Msx1 (msh homeobox 1): (TS18, RNA in situ) PMID:1358591
- Msx2 (msh homeobox 2): (TS15, RNA in situ) PMID:1358591; (TS18, RNA in situ) PMID:1358591
- Myh6 (myosin, heavy polypeptide 6, cardiac muscle, alpha): (TS17, RNA in situ) PMID:33006313
- Nkx3-2 (NK3 homeobox 2): (TS17, RNA in situ) PMID:14973294
- Pbx1 (pre B cell leukemia homeobox 1): (TS18, immunohistochemistry) PMID:11566859
- Plagl1 (pleiomorphic adenoma gene-like 1): (TS17, RNA in situ) PMID:33006313
- Ptch1 (patched 1): (TS17, RNA in situ) PMID:33006313
- Slc19a1 (solute carrier family 19 (folate transporter), member 1): (TS15, RNA in situ) PMID:12887734
- Snai2 (snail family zinc finger 2): (TS16, knock-in reporter) PMID:9659933
- Tfap2a (transcription factor AP-2, alpha): (TS15, RNA in situ) PMID:10079236
- Tfap2c (transcription factor AP-2, gamma): (TS15, RNA in situ) PMID:8808408
- Yap1 (yes-associated protein 1): (TS17, immunohistochemistry) PMID:26718006
